GO term: GABA-A receptor activity
Species: Caenorhabditis elegans
Database: Gene Ontology annotations
Description: Combining with the amino acid gamma-aminobutyric acid (GABA, 4-aminobutyrate) to initiate a change in cell activity. GABA-A receptors function as chloride channels.
Identifier: GO:0004890
Synonyms: ionotropic GABA receptor activity
Parent terms: is a GABA receptor activity
Aspect: molecular function
Evidence codes: IBA biological aspect of ancestor; IDA direct assay; IEA electronic annotation

Genes annotated directly (4):
- lgc-36 (Ligand-Gated ion Channel): contributes to, IBA
- lgc-37 (Ligand-Gated ion Channel): contributes to, IBA
- lgc-38 (Gamma-aminobutyric acid receptor subunit beta): enables, IEA; IBA
- gab-1 (Gamma-aminobutyric acid receptor subunit beta): enables, IDA PMID:12421359; IEA; IBA

Genes annotated directly: enables, IBA (4):
- lgc-35 (Gamma-aminobutyric acid receptor subunit beta)
- lgc-43 (Neurotransmitter-gated ion-channel ligand-binding domain-containing protein)
- lgc-34 (Neurotransmitter-gated ion-channel ligand-binding domain-containing protein)
- exp-1 (Gamma-aminobutyric acid receptor exp-1)
